Set: Cytidine monophosphate N-acetylneuraminic acid
Species: Homo sapiens
Database: Harmonizome dataset HMDB Metabolites of Enzymes
Link: http://www.hmdb.ca/metabolites/HMDB01176
Set type: metabolite
Association: protein-metabolite associations by manual literature curation
Measurement: association by literature curation

Genes (14):
ST6GAL1 ST6GAL2 ST6GALNAC4 ST3GAL4 ST3GAL3 CMAS ST3GAL6 ST3GAL2 ST3GAL1 ST6GALNAC3 ST3GAL5 ST8SIA1 ST6GALNAC1 ST6GALNAC2
